GO term: 3M complex
Organism: Homo sapiens
Source: Gene Ontology annotations
Aspect: cellular component
Evidence codes: IBA biological aspect of ancestor; IDA direct assay; IPI physical interaction
A protein complex, at least composed of CUL7, CCDC8 and OBSL1, that is required for maintaining microtubule and genome integrity.
Identifier: GO:1990393
Parent terms: is a protein-containing complex

Genes annotated directly (5):
- CCDC8 (coiled-coil domain containing 8 subunit of 3M complex): part of, IDA PMID:24793695; IPI PMID:31343991; IBA
- FBXW8 (F-box and WD repeat domain containing 8): colocalizes with, IDA PMID:24793695
- OBSL1 (obscurin like cytoskeletal adaptor 1): part of, IDA PMID:24793695; IPI PMID:31343991; IBA
- ANKRA2 (ankyrin repeat family A member 2): colocalizes with, IDA PMID:25752541
- CUL7 (cullin 7): part of, IDA PMID:24793695; IDA PMID:24793696; IPI PMID:31343991; IBA
